Gene list: cellular bud site selection (GO:0000282)
Species: Saccharomyces cerevisiae
Database: YeastEnrichr library GO Biological Process 2018
Set type: genes annotated to a Gene Ontology biological process

Genes (45):
- THP1 (Thp1p)
- BUD3 (Bud3p)
- BCH1 (exomer complex subunit)
- SPA2 (Spa2p)
- ARF3 (Arf family GTPase ARF3)
- BUD8 (Bud8p)
- BUD4 (Bud4p)
- RAX1 (Rax1p)
- BUD9 (Bud9p)
- CHS5 (Chs5p)
- ATC1 (Atc1p)
- PEA2 (Pea2p)
- BUD32 (serine/threonine protein kinase BUD32)
- VRP1 (Vrp1p)
- HKR1 (Hkr1p)
- SPH1 (Sph1p)
- BUD17 (putative pyridoxal kinase BUD17)
- BUD25 (Bud25p)
- BUD16 (putative pyridoxal kinase BUD16)
- RAX2 (Rax2p)
- BUD13 (Bud13p)
- BUD31 (U2 snRNP complex subunit BUD31)
- BUD20 (Bud20p)
- BUD7 (exomer complex subunit)
- ERV14 (cornichon family protein)
- MSB2 (Msb2p)
- AXL2 (Axl2p)
- STE20 (mitogen-activated protein kinase kinase kinase kinase STE20)
- MYO5 (myosin 5)
- AFI1 (Afi1p)
- END3 (End3p)
- SLA2 (Sla2p)
- CDC24 (Rho family guanine nucleotide exchange factor CDC24)
- BUD2 (GTPase-activating protein BUD2)
- PAN1 (actin cytoskeleton-regulatory complex protein PAN1)
- PEF1 (Pef1p)
- BCH2 (Bch2p)
- RSR1 (Ras family GTPase RSR1)
- MYO3 (myosin 3)
- BUD23 (18S rRNA (guanine1575-N7)-methyltransferase)
- CHS6 (Chs6p)
- AXL1 (Axl1p)
- ERV15 (Erv15p)
- BUD6 (formin-mediated actin nucleation enhancer)
- BUD5 (Ras family guanine nucleotide exchange factor BUD5)
